Signature: Breast_Venables08_41genes
Species: Homo sapiens
Database: GeneSigDB
Description: Supplementary Table S2. blind set of 35 malignant breast tumors and 20 normal breast tissue samples
Tissue: Breast
Study organism: Human
Platform: RT-PCR
Source paper: PMID 19010929, TableS21

Genes (32):
RUNX2, SHC1, INSR, BCAS1, TLK1, FN1, PTPRB, VLDLR, DSC3, PLD1, TUBA4A, DNMT3B, DDR1, STIM1, HMMR, MCL1, APP, NOTCH3, LIG3, UTRN, CCL4, FANCA, PAXIP1, FGFR2, F3,
POLB, ECT2, ADAM15, SYNE2, HMGA1, LIG4, BTC
